KMT5C (Homo sapiens): relations recorded in MSigDB transcription factor motif sets

KMT5C has its expression controlled by HNF1A; POU2F1; RFX1; VSX1.